# protein serine/threonine phosphatase inhibitor activity

Organism: Aspergillus nidulans FGSC A4
Source: Gene Ontology annotations
Aspect: molecular function
Evidence codes: IBA biological aspect of ancestor; IEA electronic annotation

Binds to and stops, prevents or reduces the activity of a serine/threonine protein phosphatase, an enzyme that catalyzes the reaction: protein serine/threonine phosphate + H2O = protein serine/threonine + phosphate.

Genes annotated directly (3):
- ANIA_01382 (ICE2 family protein): enables, IBA
- ANIA_01400 (PPP1R11/YPI1 family protein): enables, IEA
- ANIA_05708 (uncharacterized protein): enables, IBA

Identifier: GO:0004865
Parent terms: is a protein phosphatase inhibitor activity
